# GOMF_RNA_FOLDING_CHAPERONE

Organism: Mus musculus
Source: MSigDB 2026.2.Mm, GO molecular function

RNA folding chaperone

Members (7):
- Alyref (Aly/REF export factor)
- Eral1 (Era like 12S mitochondrial rRNA chaperone 1)
- Noa1 (nitric oxide associated 1)
- Imp4 (IMP4, U3 small nucleolar ribonucleoprotein)
- Mcat (malonyl CoA:ACP acyltransferase (mitochondrial))
- Wrap53 (WD repeat containing, antisense to Trp53)
- Mterf4 (mitochondrial transcription termination factor 4)

Exact source: GO:0140691
